# acute-phase response (GO:0006953)

Organism: Mus musculus
Source: miEAA, GO Annotations indirect mature

microRNAs (9):
- mmu-miR-125a-5p
- mmu-miR-125b-5p
- mmu-miR-351-5p
- mmu-miR-466d-5p
- mmu-miR-466i-5p
- mmu-miR-466k
- mmu-miR-466l-5p
- mmu-miR-670-5p
- mmu-miR-96-3p
